Gene set: Abnormal Primary Sex Determination MP:0002211
Species: Mus musculus
Database: Enrichr library MGI Mammalian Phenotype Level 4 2024
Set type: genes associated with a phenotype
Resource: http://www.informatics.jax.org/

Genes (12):
- Cbx2 (chromobox 2)
- Cyp19a1 (cytochrome P450, family 19, subfamily a, polypeptide 1)
- Emx2 (empty spiracles homeobox 2)
- Fgf9 (fibroblast growth factor 9)
- Gata4 (GATA binding protein 4)
- Lhx9 (LIM homeobox protein 9)
- Map3k4 (mitogen-activated protein kinase kinase kinase 4)
- Nr0b1 (nuclear receptor subfamily 0, group B, member 1)
- Nr5a1 (nuclear receptor subfamily 5, group A, member 1)
- Pbx1 (pre B cell leukemia homeobox 1)
- Sox9 (SRY (sex determining region Y)-box 9)
- Sry (sex determining region of Chr Y)
